Insulin secretion
Mus musculus, miEAA, KEGG mature

microRNAs (127):
mmu-miR-10a-3p mmu-miR-1190 mmu-miR-1195 mmu-miR-1199-5p mmu-miR-122-5p mmu-miR-124-3p mmu-miR-1264-3p mmu-miR-129-1-3p mmu-miR-129-2-3p mmu-miR-129-5p mmu-miR-133a-3p mmu-miR-134-5p mmu-miR-136-5p mmu-miR-142a-3p mmu-miR-145a-5p mmu-miR-146a-3p mmu-miR-146a-5p mmu-miR-146b-5p mmu-miR-148a-3p mmu-miR-148b-3p mmu-miR-149-5p mmu-miR-150-5p mmu-miR-152-3p mmu-miR-153-3p mmu-miR-15a-5p
mmu-miR-15b-5p mmu-miR-16-5p mmu-miR-17-5p mmu-miR-181a-5p mmu-miR-182-5p mmu-miR-185-5p mmu-miR-187-3p mmu-miR-1896 mmu-miR-1907 mmu-miR-190a-5p mmu-miR-1912-3p mmu-miR-1941-3p mmu-miR-1943-5p mmu-miR-195a-5p mmu-miR-1968-5p mmu-miR-19a-3p mmu-miR-19b-3p mmu-miR-1b-5p mmu-miR-203-3p mmu-miR-207 mmu-miR-219a-5p mmu-miR-223-3p mmu-miR-24-3p mmu-miR-26a-5p mmu-miR-27a-5p
mmu-miR-297a-5p mmu-miR-297b-3p mmu-miR-297b-5p mmu-miR-297c-5p mmu-miR-301b-3p mmu-miR-3064-5p mmu-miR-3065-5p mmu-miR-3085-3p mmu-miR-3086-3p mmu-miR-3087-3p mmu-miR-3089-5p mmu-miR-3097-3p mmu-miR-3098-3p mmu-miR-30e-5p mmu-miR-3110-5p mmu-miR-322-5p mmu-miR-324-3p mmu-miR-329-3p mmu-miR-335-3p mmu-miR-340-5p mmu-miR-342-3p mmu-miR-343 mmu-miR-346-5p mmu-miR-3470b mmu-miR-3471
mmu-miR-3473a mmu-miR-3473c mmu-miR-34b-5p mmu-miR-34c-5p mmu-miR-362-3p mmu-miR-362-5p mmu-miR-374c-5p mmu-miR-377-3p mmu-miR-380-3p mmu-miR-425-5p mmu-miR-451a mmu-miR-466a-3p mmu-miR-466d-3p mmu-miR-466d-5p mmu-miR-466e-3p mmu-miR-466f-3p mmu-miR-466g mmu-miR-466i-3p mmu-miR-466i-5p mmu-miR-466k mmu-miR-466l-5p mmu-miR-466m-3p mmu-miR-466n-3p mmu-miR-466o-3p mmu-miR-467f
mmu-miR-467g mmu-miR-497a-5p mmu-miR-503-5p mmu-miR-5125 mmu-miR-5127 mmu-miR-541-5p mmu-miR-669f-3p mmu-miR-669g mmu-miR-669m-3p mmu-miR-683 mmu-miR-692 mmu-miR-694 mmu-miR-698-3p mmu-miR-712-5p mmu-miR-717 mmu-miR-741-3p mmu-miR-758-3p mmu-miR-7a-1-3p mmu-miR-7a-2-3p mmu-miR-7a-5p mmu-miR-7b-5p mmu-miR-873a-5p mmu-miR-876-5p mmu-miR-882 mmu-miR-883b-5p
mmu-miR-9-5p mmu-miR-96-3p
